# porphyria

Organism: Mus musculus
Source: Mouse Genome Informatics, Mammalian Phenotype annotations of single-gene genotypes

acquired or inherited group of disorders characterized by excessive production of porphyrins or their precursors; if acquired, it results from inhibition of enzymes in the heme metabolic pathway by drugs, toxins or abnormal metabolites

Genes whose perturbation gives this phenotype (6):
- Ireb2 (iron responsive element binding protein 2): Ireb2<tm1.1Eal>/Ireb2<tm1.1Eal> PMID:24896637
- Uros (uroporphyrinogen III synthase): Uros<tm1Cged>/Uros<tm1Cged> PMID:16314073
- Cpox (coproporphyrinogen oxidase): Cpox<Rbc16>/Cpox<+> PMID:28600349
- Abcg2 (ATP binding cassette subfamily G member 2 (Junior blood group)): Abcg2<tm1Ahs>/Abcg2<tm1Ahs> PMID:12429862
- Kcna1 (potassium voltage-gated channel, shaker-related subfamily, member 1): Kcna1<tm1Tem>/Kcna1<tm1Tem> PMID:17250763
- Hmbs (hydroxymethylbilane synthase): Hmbs<tm2Uam>/Hmbs<tm3Uam> PMID:30615115; Hmbs<tm1.1Rjde>/Hmbs<tm1.1Rjde> PMID:30615115

Identifier: MP:0005654
Parent terms: is a increased porphyrin level
